Organism: Rattus norvegicus
Source: miRDB v6.0
Method: targets predicted by MirTarget, scored from 50 to 100; a score above 80 is most likely real

Predicted targets, score 80 to 90 (46):
Tmem178b, Myog, Scamp1, Palm, Snph, Prrc2a, RT1-A1, Hebp2, Sytl1, Srcin1, Hoxb9, Dlgap3, Arid3b, Arhgdia, Erf, Pim1, Srsf1, Tfdp1, Synpo2l, Glis2, Mien1, Celf5, Zfp609, Samd12, Wipi1,
Triqk, Slc25a44, Pak3, Wdtc1, Srf, Bap1, Cltb, Rell2, Kcnq2, Foxp4, Slc20a2, Spata2L, Acy3, Zwint, Tcea1, Lbh, Acsf2, Vcl, Dolpp1, Capn9, Perp

Predicted targets, score 90 to 100 (20):
Ambra1 Tcea2 Fam222b Zdhhc9 Enc1 Mras Hbp1 Slitrk5 Tmem150a Map1lc3a P2rx3 Tsc22d4 Sez6 Ganab Hspa12a Pcsk4 Cp Clcn4 Clk2 Stk40

microRNA: rno-miR-3573-5p
